# GOBP_POSITIVE_REGULATION_OF_PROTEIN_AUTOPHOSPHORYLATION

Organism: Homo sapiens
Source: MSigDB 2026.2.Hs, GO biological process

positive regulation of protein autophosphorylation

Members (5):
NEK10, NRG1, RASSF2, TOM1L1, VEGFA

Exact source: GO:0031954
